Organism: Drosophila melanogaster
Source: FlyEnrichr library GO Biological Process GeneRIF Predicted zscore
Set type: genes predicted for the term from their co-expression with genes already linked to it

Genes (100):
18w alpha-Spec B-H1 babo beta-Spec bowl br Cad96Ca Cad99C ci Cirl cora crb Csk Dad dally Dlish Dll ds Dys ec EcR ed Egfr elB
esn ex eyg Fas3 fj fng fru ft fw fz2 Gfat1 Gli gukh hbs heph hh how hth ihog InR Inx2 Itpr Kdm2 kkv klar
klu knk kst kto kug Lrt mew mth mthl5 N Nrg Nrx-IV numb ogre pk PKD PlexB Ptp10D qsm robo1 rols salr sano sas scrib
sd sdk Sema2b Ser shf shg sinu so ss stan tara tkv tnc Toll-7 Tollo tud uif vari vg Vps13 wg wnd Wnt5 zfh2 zip

Gene set: actin crosslink formation (GO:0051764)
